Phenotype: regulation of collagen biosynthetic process
Species: Danio rerio
Database: ZFIN single-gene phenotypes, by affected structure or process
Description: Any process that modulates the frequency, rate or extent of the chemical reactions and pathways resulting in the formation of collagen, any of a group of fibrous proteins of very high tensile strength that form the main component of connective tissue in animals.
Identifier: GO:0032965
Synonyms: regulation of collagen anabolism; regulation of collagen biosynthesis; regulation of collagen formation; regulation of collagen synthesis
Parent terms: is a regulation of biosynthetic process; is a regulation of collagen metabolic process
Regulates: regulates collagen biosynthetic process
Aspect: biological process

Genes whose perturbation gives this phenotype (2):
- pkd2 (polycystic kidney disease 2): (process quality) pkd2<hi4166Tg/hi4166Tg> ZDB-PUB-100330-18
- col2a1a (collagen, type II, alpha 1a): (process quality) WT + MO2-col2a1a ZDB-PUB-100330-18
